# hypertrophic cardiomyopathy 7

Organism: Danio rerio
Source: Alliance of Genome Resources disease annotations
Evidence codes: IEA electronic annotation

A familial hypertrophic cardiomyopathy that has material basis in heterozygous mutation in the TNNI3 gene on chromosome 19q13.4.

Associated genes (6):
- tnni2b.1 (troponin I type 2b (skeletal, fast), tandem duplicate 1): implicated via orthology, IEA based on TNNI3 (Hsa), Tnni3 (Mmu)
- tnni2a.2 (troponin I type 2a (skeletal, fast), tandem duplicate 2): implicated via orthology, IEA based on TNNI3 (Hsa), Tnni3 (Mmu)
- tnni2a.3 (troponin I type 2a (skeletal, fast), tandem duplicate 3): implicated via orthology, IEA based on TNNI3 (Hsa), Tnni3 (Mmu)
- tnni2a.4 (troponin I type 2a (skeletal, fast), tandem duplicate 4): implicated via orthology, IEA based on TNNI3 (Hsa), Tnni3 (Mmu)
- tnni2b.2 (troponin I type 2b (skeletal, fast), tandem duplicate 2): implicated via orthology, IEA based on TNNI3 (Hsa), Tnni3 (Mmu)
- tnni2a.1 (troponin I type 2a (skeletal, fast), tandem duplicate 1): implicated via orthology, IEA based on TNNI3 (Hsa), Tnni3 (Mmu)

Identifier: DOID:0110313
Synonyms: CMH7; familial hypertrophic cardiomyopathy 7
Parent terms: is a familial hypertrophic cardiomyopathy
